Transcription factor: ZBTB8A (zinc finger and BTB domain containing 8A)
Species: Homo sapiens
Database: ChEA3 tissue library, adipose
Content: genes co-expressed with the factor in samples of this tissue

Co-expressed genes (300):
RPS6KA5, KIR3DX1, CDKL5, ZBTB8B, SAG, MGAT4C, MORN3, ASB3, USP8, ZC3H8, KLHL33, RP11-44M6.3, CEP43, CTD-2521M24.4, ATP6V0A2, CACNA1D, CA5A, AP4S1, ZNF562, SH2D3A, LRAT, KIF6, SLC35E3, OLA1P3, HELB,
ZBTB25, LRRC74B, UTS2B, HNRNPA1P54, TBC1D32, ZNF554, TRMT9B, SPIB, SLC27A5, ZNF891, CHST12, ZNF791, TMEM266, ORC6, HTN1, AFG2A, ATXN3, SPIRE2, CLIP1, PSG2, KCNJ6, GEMIN6, RP5-1000K24.2, AL023806.1, SFT2D2,
FSIP2, RP11-10O17.1, KLRD1, OPHN1, ZNF26, ZNF273, GYG2P1, ZNF665, GCNT3, GRIN2B, ZKSCAN3, CYSLTR1, SULT1B1, CYP3A5, ZNF556, KPNA5, RNFT2, ARL10, C4orf36, SLC52A1, RP11-231P20.2, FRK, SHISA9, MAB21L3, ZNF620,
KLK10, ASTN2, TMEM212, TEX9, LRRC57, ZNF713, CCDC150, NEDD4, METTL21A, TMEM105, IYD, MIPOL1, ACBD7, OR7D2, SHC4, CYB5R5, CFAP251, ATP9B, NOS1, HAMP, CFAP54, RP11-169L17.3, TSPAN10, ZNF519, ABHD12B,
EYA3, TMEM182, SCN3B, CFAP97D1, ZNF674, TMEM45A, HLA-DQA1, MAS1, ADAMTSL3, ADGRF1, CCDC125, RASEF, RPAP2, CRX, HHLA1, PGM5P2, ZNF568, CFAP74, CEACAM22P, KCNA7, FAM227A, ORC4, POU2AF1, ARHGEF9, LRRK1,
PACRGL, MCF2L2, TBC1D8B, ODF2L, UNC80, RP11-270M14.1, ZNF506, L2HGDH, ABCB5, MTO1, ZNF321P, CACNG8, GPR157, PARP15, ZNF585B, FBXL20, MTCO1P1, PXYLP1, SFI1, PCDH11Y, SLC1A6, GSG1, PTGES3L, GPR82, KCNJ15,
OR7E94P, FAM228B, PCDH11X, PCDHA9, NCMAP, HRG, ZC3H11D, TNFRSF9, FTO, RP11-624J6.2, BTBD7P1, TMEM192, WDPCP, ANKRD36BP2, C17orf75, SLC6A20, HHLA2, PCDHGA6, ZNF716, XKR9, LINC02898, C12orf76, SLC13A5, CTCFL, FAM241A,
HYKK, MROH7, BLOC1S6, SCGB3A2, C2orf81, DCDC1, SLC19A4P, ATXN7, SGSM1, TCF23, SPC25, STK33, ZNF774, RP11-153M7.3, GABRP, SULT2A1, SLCO1A2, RHBG, MEIOC, CALB1, CATSPER2, ADAM3A, KIAA1328, MORC4, ZNF490,
CTB-134H23.3, ZNF470, NIBAN3, KYNU, OPA3, AGBL1, AL354828.1, TRIM73, LRTOMT, HMGB1P39, EFCAB11, SNX22, TTC7B, AC110926.4, SFTPB, HAP1, RPL3L, RAD54L2, FUT3, ZNF793, ELOCP33, IDO2, INTU, MYT1L, HERC2P5,
HERC2P8, REXO1L1P, DENND2C, P2RX5-TAX1BP3, MAST1, CHRNB4, RIMS2, CFAP92, ZNF426, PCSK5, ST8SIA5, TERB1, LIN28A, BCL2L14, HTN3, NAALADL2, C13orf42, MOBP, NPAP1, RP11-566K19.12, CATSPERG, GSTO2, RP11-240B13.2, CYP2B6, AL356289.1,
PDE6A, DAND5, CTC-539A10.7, OR4A14P, IZUMO2, SLC26A8, RP11-455G16.1, ZNF670-ZNF695, RP11-526A4.1, BCL2L15, PRRC2C, GABPB2, CASP14, CDC20B, GOSR1, MDS2, KCNMB1, ONECUT3, PEX26, ATP10B, SLC9A4, KIN, CYP8B1, SLC4A8, TMEM41A,
REL, CCDC122, C2CD3, GABRB2, AC016712.1, STRC, NOPCHAP1, ZNF660, MIR9-1HG, SCIN, SKA1, LPAL2, RPS6P20, STMND1, C4BPB, AP005901.1, CLNK, NOS2P3, SPINK9, PDE4C, TMEM116, TMEM52B, EXPH5, MMS22L, AAK1
